Transcription factor: ZNF20 (zinc finger protein 20)
Species: Homo sapiens
Database: ChEA3 tissue library, breast
Content: genes co-expressed with the factor in samples of this tissue

Co-expressed genes (300):
ZBTB8A, CMB9-22P13.1, OLA1P2, ZNF665, PSPN, LRCH3, MS4A10, ABHD1, RP11-124D2.7, NPFFR1, AC009967.3, CRPPA, PDZD7, CLVS1, C2orf81, GEMIN6, CSF2RA, TMEM145, FAAP24, CEP43, RP11-270M14.1, EFCAB11, KCNA7, RP11-15G8.1, TCEANC2,
CATIP, MGC2752, PCDHB1, ZNF483, GMEB1, AC007040.11, PGBD4, ZNF850, ZIM3, ZNF556, LRTOMT, TCF23, CFAP74, NOS2P3, CCDC200, MORN3, ZNF396, C5AR2, HYKK, CNR2, ZNF554, ZNF383, RP11-111M22.2, DZANK1, MTFMT,
NKAP, PDCD6IPP2, C2orf92, FAM177A1, SPMIP5, MYL10, ZNF674, POM121L7P, AC008686.1, RP11-266I3.1, LRP2BP, WDR93, FER1L5, LRRC2, HRH4, LILRA5, NMNAT1, MRO, GPR82, RIPPLY3, ZNF766, AC110926.4, TFAP4, RP11-507M3.1, C15orf40,
ZNF99, ALG14, ZBTB3, PCBD2, LRRC19, ANKRD45, C3orf62, LRRC57, BNIP3P28, H2BC26, CCDC27, RP1-296G17.3, NANOG, LRRC36, ODAPH, SLC17A8, CHST12, TBCCD1, AP4S1, AC025335.1, ZNF283, USP49, CTD-2521M24.4, ZNF765, RP11-176H8.1,
CCDC62, FAM9B, AC074141.3, TSPAN19, SLC35E3, ZNF154, VSIG1, RP11-444E17.6, ABHD12B, RP11-648O15.1, C17orf75, PPIL6, KIF6, WDR31, RPS6P20, PPP1R27, P2RX5-TAX1BP3, BSX, RNF222, FKBP9P1, AS3MT, FTLP10, FADS6, DRAXIN, PRR3,
CHST6, RP5-859M6.1, STMND1, KIAA0586, RP11-307A17.2, FBXO36, MPLKIP, KCTD19, CA5A, CFAP68, IL5RA, CCDC180, ZNF546, TMEM116, ZNF268, MYH3, ZNF90P3, RP11-617J18.1, BEST1, IZUMO1, FRMPD1, ZNF726, NOS1, SCAI, RP11-2I17.1,
ZNF793, ZNF716, RP11-503N18.5, RPL21P135, ART4, ZNF844, JAKMIP2, APOC1P1, ZBTB25, SLC4A5, ADRB3, PIWIL1, AP1M1, SLC19A4P, CCDC163, GPALPP1, SPACA9, RP11-339B9.1, RPS6KA5, NDST3, LLNLF-187D8.1, ATP1A4, MOGAT3, ZNF891, IDO2,
HNF1A, HAP1, HAMP, HINFP, LINC02210, RP11-1348G14.1, AC016712.1, TSPAN10, LYRM4, ZNF713, SLC36A2, LASP1NB, ASGR1, SLC26A8, AC008268.2, MED18, KY, TLCD2, PRSS40A, LRRC74B, SIRT5, RAD9B, SNRNP35, ZNF286B, RHBDL2,
FAM227B, TMEM68, MRPL48, OPA3, B3GALT1, YIPF4, RP11-346I3.2, C10orf67, OLA1P3, FOXP2, AC092933.4, MTO1, SNUPN, OAZ3, PRKN, CFAP97D1, LIPT1, TMEM236, MAS1, RP11-473P24.2, CACNA1A, ANKRD30BP2, ZNF583, DAPK2, RAD51D,
SLC25A33, METTL2B, WHAMM, TAC4, ZNF566, GLP1R, LCTL, BOLL, SLC3A1, HSP90AB7P, PIGB, RAB2B, ZBTB8B, NME6, PRXL2C, PLCXD1, TPTE2P2, CCDC127, PPP5D1P, OR1AB1P, RP11-809N15.3, INMT, ZNF321P, GCM1, FHIT,
DACT3, ANOS2P, CNBD2, SEC14L6, SCTR, U2AF1L4, MAPKAPK5, TRIML2, DNAH9, AK9, AICDA, FBXO48, TMEM266, AAMDC, GABRR1, UQCRHL, FRRS1L, MYCBPAP, NYAP2, CCL16, DLGAP3, PRND, RP1-34L19.1, USHBP1, NSRP1,
AC111200.2, PCDHGA5, ZNF347, SNX31, GPR35, AC083899.1, SMIM31, SLC52A1, CA14, DDX25, AC010886.2, ARMC9, CHRNB4, FEM1A, IHO1, BCL2L15, GTF2IP7, TSLIG3C, DNAAF1, ODCP, GXYLT1P4, ZNF70, ATCAY, PMCHL1, RP5-1198O20.5
